# NCI-H2052

Organism: Homo sapiens
Source: Enrichr library DepMap WG CRISPR Screens Broad CellLines 2019
Set type: genes whose CRISPR knockout reduces the fitness of a cancer cell line
Resource: https://depmap.org/

Genes (355):
TAF3, TNFRSF12A, LGALS9C, ATPAF2, CLK2, TRMT6, GTF2IRD2, OVGP1, XPOT, LTBP3, NDUFB9, FLI1, FDX1, CARM1, CTDNEP1, ARHGEF25, TWF1, ALG8, ARHGAP11B, SEPHS1, DPM3, RMND5A, RPUSD3, NBPF15, ARHGAP11A,
PFAS, CHD1, FAHD2A, NPIPB6, SMCR8, LNPEP, PIGL, COQ7, DARS2, SLC39A10, TAF12, RAC3, HAX1, PTCD1, BTF3, CDC42SE1, SUPT20H, APOC1, DNM1, PPP1R15A, TAF5L, ADAR, RHOA, TRUB2, SLC47A2,
RPUSD4, LARP1, CDK12, YAP1, MARK2, CIROZ, SDHAF1, CLCC1, STAMBP, TPM4, ANKRD35, CCP110, UPF3A, BET1, SSR1, TVP23C, H3C1, TEKT3, NXT1, XKR7, OSBP, DDX39B, DISP2, MCRS1, TRMT10C,
YIF1A, COQ5, TMEM208, NDUFA10, KCTD21, EXOC2, COXFA4, TUBB4B, GRAP2, LGALS9B, MIEF2, POLR1G, SLC4A5, IER3IP1, CEP152, MDM2, KRT7, RPS10, ATP2C1, LIG1, KRTDAP, ADORA2B, ADSS2, SLC14A2, C19orf25,
UBE2V2, USE1, PRDM14, OPA1, SFN, ACTR3, COG7, IPO5, MINDY2, LIN52, LLGL1, CCNC, TSLIG1, IQCC, TEAD1, IGSF3, TMOD4, SPRR2G, PPP1R3E, TRAM1L1, P3H1, GPI, GABPB1, ENSA, FABP5,
EEIG2, UBE2G2, KDSR, ALG12, CELSR2, ACD, CTSW, NDUFS8, CTSF, ALDH3A1, CTDSP2, EPC1, ZNF155, HEATR3, BRAT1, NANOG, CHTOP, TRIP13, BTBD9, NDUFB7, HJV, ACACA, ACTR5, GTF2H2, CEP97,
XPO4, PIAS1, SPTSSA, IL6R, ACOT12, TIPRL, ZNF254, CCDC85B, SPDYE2, UFSP2, TSC22D2, ZNF680, SIX5, ERCC4, CHTF18, CYB5B, APLNR, TTC38, NDUFB3, TPM3, VCPIP1, KRAS, PARN, TRIT1, XRCC4,
MYL6B, C19orf38, TTC22, SREBF1, DMP1, TMED9, MAPRE1, COX10, SCYL1, RDH13, PSG8, SNRPA, XRCC1, UQCC2, MRPL24, DAXX, FIBP, DPF2, GOLGA6L10, AKIRIN1, PDGFRL, PRODH2, KCNJ4, USP17L5, SLBP,
DNAJA1, SMG8, CAMLG, HOXA3, KMT5A, RUNX3, CYFIP1, IKBKB, LIG3, NOA1, ZSWIM7, EMC6, RDH5, GGNBP2, MYO18A, FTH1, FAM110D, DPH1, ALKBH5, POM121C, FRG1, DNAAF2, ALG5, ATMIN, SBK2,
SLC16A1, RBM12, PRR15L, NAA40, TAF6L, ARHGEF7, RAB18, FLT3, CDC50A, H2BC3, FLCN, VPS36, MTERF4, SNX32, ABT1, SELENOH, ANKRD17, PIGV, UBFD1, ELOVL1, CD2BP2, ACSL3, CENPV, CDCA3, CCR2,
SYVN1, ELOF1, ELMO2, LRWD1, WDR48, MAPK14, UBIAD1, MYB, H1-4, CDK4, RPUSD2, OS9, SP1, NSUN4, ATOX1, CWC25, TMEM167A, ADNP, DERL2, ART1, GNAI2, EMC2, PDS5A, MYO15A, POTEM,
JUN, DDN, SLC25A28, EAPP, COX18, B3GAT2, NDUFA9, PMM2, NDUFA5, UMPS, GATAD2A, PALB2, ATP5F1A, MRPL48, TM7SF2, MT2A, SPRING1, SUOX, EIF3J, RXRA, MARCHF5, NUBPL, SCNM1, HSD11B1L, PEX11B,
FSAF1, CCDC144NL, TRIM49C, AP3B1, DNAJC13, NCLN, CDC42BPG, ZNF511, CCDC144A, H2AC18, USP6, CUTA, AIP, PPIAL4A, SAP130, MEN1, HERC2, YTHDF2, HSPA1B, INTS12, CAND1, APC, PCMTD1, EAF1, UBAP2L,
KPNA6, RFK, KIF18B, SPEM1, SEPTIN9, TSR3, PEF1, GRAP, SCFD2, ERCC1, MUS81, FLII, KRT17, BLTP2, KDM1A, SLC47A1, MRPL37, TADA1, SNRPB2, VPS72, TBC1D28, RBM18, MTRNR2L1, TMCO6, ACLY,
TIPE2, DRG2, NPIPB5, KNTC1, BDH2
